ERYTHROBLAST
Homo sapiens, Enrichr library ARCHS4 Tissues

Set type: genes most highly and specifically expressed in a cell line or tissue across uniformly processed public RNA-seq samples
Resource: http://amp.pharm.mssm.edu/archs4

Genes (2316):
BUD13P1, MIR1199, PABPC1P10, HSPD1P11, XPOTP1, RPS10-NUDT3, SELENOO, RPL24P2, ATP5F1AP2, VN1R83P, GAPDHP40, HTRA2, EVPL, RPS4XP22, BNIP3P11, KDM8, ZBTB22, CHRM4, HSPD1P5, RAB4B-EGLN2, FAM229A, SLC39A8, FAM86C1P, PPP1R35, HNRNPA1P47,
ATAD3A, NUSAP1, SPAG5, PKMYT1, NUP210, RBBP4P2, GAS2L1, CNNM3, TCF3P1, CDKN3, HDHD3, GCM2, DLGAP5, ZSCAN12P1, ST13P15, NPW, PROSER2, NPRL3, PPT2, TESC, RPL29P7, MINPP1, SPTA1, RGCC, NAA80,
RPL12P15, ASPM, XKR6, TATDN2P2, JOSD2, HSPA9P1, COQ2, ELK1, FEM1AP2, CNN2P9, PHB1P12, HMGN1P17, SAP30, RCL1, FTH1P1, SNAPC4, RPS2P6, TUBAL3, TENT5C, SOHLH2, COL6A4P2, ASS1P12, DYNC2I2, TEC, AKAP4,
TMEM74B, OR2T8, GYPA, PEX7, ADCK1, CDK1, AGER, LY6G6D, LINC01556, SELENBP1, ANKRD61, LMNTD2, SRGAP2D, DOLPP1, KRT18P63, ST13P13, RAB44, RPL7AP4, HSP90AA6P, LRRIQ4, DHRS11, RPS7P11, RPL29P2, FAM86EP, HMMR,
LRRC20, ARHGAP23, RPS17P1, PRR7, PLD6, PRR12, PLPP4, RPL7AP58, ADD2, SPATA2, RPSAP14, IGKV1OR1-1, IKZF1, CEP128, B9D1, ALDH4A1, TONSL, ARMC12, RHOXF1P1, CA8, INAFM1, NUTM2B, RPL21P4, RPS2P52, GDF15,
HMGA1P3, NUTM2D, ZNF726, AOC2, GAS2L2, ARHGEF37, PLK4, EEF1A1P25, HNRNPA1P11, RPL5P8, SNX19P2, SEMA7A, SLC2A14, DOHH, TOMM20L, ABHD5, ELF4, CICP16, GTF2IP23, MFAP3L, GRK6, RPL7AP60, SLC25A39, TEX21P, MCAT,
MYB, HNRNPA1P23, PEX11G, ADM5, CCNF, ZBTB12, RPL35P1, SPIN4, GTPBP2, GDF2, NACC1, ACRBP, CRAT, RPS4XP18, SDSL, ZNF311, UBE2T, SASS6, SLC16A13, BUB1B, NFATC1, ITLN1, LYL1, TOB2P1, NOP56P3,
CPTP, PLAAT5, HEPACAM2, RPL17P22, BLVRB, E2F2, RPSAP32, SLC7A5P1, ASLP1, FAM53A, TUBBP1, EEFSEC, GAB3, ZNF285BP, CIT, FPGT, FDXR, EIF2S2P4, STK16, SLC27A2, APOM, GYPE, PTGS1, FADS2, TPSG1,
HOXB2, AMH, RPL23AP97, HNRNPA1P32, RASIP1, CITED2, PLEKHG4, MAP1LC3B2, TLCD4, LRRC46, HBBP1, FRAT2, CSNK2A3, ATP5MC1P4, PLA2G4A, GALNT10, ANP32B, SLC10A3, CCHCR1, MAP2K2, LDB1, RPL23AP25, ZNF668, PLK1, GAL,
HPGD, FTLP2, EPHB6, TSNARE1, LXN, MELK, INKA1, MOSPD1, AMDHD2, ABHD8, EXOSC3P1, HNRNPKP4, S100A3, SCRIB, HMGB1P20, RPSAP7, RPL7AP6, UBBP1, TRAF7, SNX18P23, MED25, FTH1P4, RPS2P55, LMNB1, KCNQ4,
DPY19L2P3, REEP6, SLC22A4, TPI1P2, MYPOP, SLC9A2, FKBP1B, FAM91A3P, DBF4P1, OR7E38P, FRAT1, LANCL3, TMX2P1, UQCRFS1P1, ZNF572, AGFG2, KCNJ12, RPLP2P1, FGF17, SLC37A4, MYO1D, MTFR2, RITA1, ZCCHC3, SF3A2,
EIF1AXP1, CDK7P1, HSD17B6, SSR4P1, SETD1A, NKX1-2, FANCG, GLI4, RPL7AP10, PRKACG, CABLES1, HBQ1, NUDT4P2, TNXB, NPPA, CCDC106, AMDHD1, HNRNPKP1, SNX19P3, NAP1L4P1, CTU1, GATA2, YBX1P2, HNRNPA1P59, CFAP126,
KIF18B, BPGM, EMID1, H2BC9, LSM14B, HSPA6, PEX12, CMTM5, CLDN15, CICP14, ANXA9, MPND, RUMY1, RGS9BP, TPGS1, BPI, SLC10A7, THAP10, HNRNPA3P12, RNASE3, HJURP, ZBTB7B, NTRK1, CTSG, PRSS29P,
ALG10, RIBC2, NFATC2, APLNR, PA2G4P2, KIFC1, POM121B, INPP5D, BDP1P, PROS1, AQP2, CPA3, TAC3, SPRR2F, HNRNPA3P1, TMEM52, FBF1, NUTM2G, DCLRE1CP1, NEFHP1, TMEM217, TMPRSS11F, C1GALT1C1L, TRHR, RAP1GAP,
CLDN9, NUTM2A, CLC, RPS3AP40, BFSP1, DPY19L1P2, PBX2P1, NELFB, MRGPRX2, ORC1, DCLRE1B, DNAJC9, STK24P1, NPM1P50, DDIT4, OLIG1, YWHABP2, NUP62CL, ACTG1P14, SEC14L2, FECH, RHAG, PDXP, ATP7B, HTRA3,
SP6, MCCD1P2, NUTM2HP, ZKSCAN4, RNF208, WASF4P, THAP8, PRXL2B, GRAP2, FTH1P21, RPSAP29, TMEM63B, ZNF324, H2BC27P, LTC4S, MAP2K3, H2AX, FBXW11P1, MGME1, HNRNPA3P5, ZGLP1, PTPRVP, STEAP3, SLC16A6P1, HMGA1P5,
RPL17P43, DNM1P46, AURKB, DFFBP1, SLC22A20P, FAM209A, PDE6G, RPS2P24, ALG1L5P, ZNF137P, SFRP5, CYTL1, KRT8P46, DEFA4, NRROS, KMT5A, HBD, TCAF1P1, NPM3, MICALL2, ULK1, FBXO43, UBE2C, RPL7P11, PYROXD2,
BTF3P5, CACNA2D4, SLC25A1P1, GPR75, NHLRC1, EIF4BP6, PAX9, SNRPEP2, TST, GAD1, HBA1, TFDP1, NMU, INO80B-WBP1, CARD9, RSU1P1, CCNA2, CELF3, SOCS5P4, CDCA3, ZNF324B, SAP25, RPS12P31, FIZ1, CCDC71,
HCG27, PNP, KIF22, PLPPR3, CNN2P1, HYAL3, PLSCR4, HNRNPA1P26, IL9RP3, TMEM187, FAM89A, CHERP, VTI1BP1, HNRNPA1P56, AMMECR1, MED26, PRR9, RPL23AP14, IRF6, NOP9, COX5BP7, TTK, MIMS2, AVPI1, DCAF11,
LRRCC1, MYLK2, TAL1, PABPN1L, CMPK2, PIGV, RPL7AP2, ESPNP, HERC2P10, HOXB5, HMGB1P3, RPS10P5, TIGD3, CHAF1A, PGM5P4, RARRES1, CD177P1, TMPPE, TYMS, LETM1P2, RAB3IL1, SART1, LPAR5, RBBP4P1, PLA2G12AP1,
MTCO1P22, RAVER1, RPS15AP11, IL9R, SPN, ICAM5, H3C10, PEDS1-UBE2V1, SLC25A5P1, ZWINT, HMGA1P2, PLEKHA4, MED16, CALR4P, RTEL1, DNA2, TTLL11, HEMGN, HNRNPA1P27, TMEM233, POTEF, DHX34, SUDS3P1, NT5C3AP1, SLC22A16,
SMIM10, LMNA, SNX18P9, NAT14, TMEM238, PDF, TRIB3, CROCCP5, EEF1A1P7, MRM1, OR2T33, BCL2L11, RAD1P2, IGSF3, PPFIA3, PI4K2B, FDPSP1, CD36, ARL2-SNX15, ZNF582, TUBBP2, F8A3, ARHGAP42, ZNHIT2, SKA3,
CENPU, TUBA8, PAQR4, ZNF205, POGLUT2, CICP3, ZNF175, HSD17B8, ADCY10, MARCHF8, MCEMP1, SLC22A13, NDOR1, PIP5K1B, RFX1, CRYBA4, LRRC56, H2AC25, FDPSP8, WBP1LP2, WDR88, AUNIP, FITM1, POLA1, NT5M,
SENP3, MCM6, CCDC154, SPATC1L, SPTBN4, NR5A1, HNRNPUL2-BSCL2, ARG1, PMFBP1, LHPP, SLC6A19, PXMP2, KIF11, EEF1A1P26, CDCA2, OIP5, LOC102724560, SOX21, CYP27B1, RPS6P25, HSPA8P9, ST6GALNAC4, UROD, ATAD2, SPRN,
SLC2A3P1, ZNF77, KBTBD8, PRMT6, PRADC1P1, CIC, HAGHL, ABCB10P4, EID3, DIAPH3, PLEK2, CLP1, PHOSPHO1, CLGN, KAT2B, EEF1A1P24, NCAPD2, TMEM102, HNRNPA1P49, TEX15, SORD2P, EEF1A1P38, SPTB, MBNL3, TIGD2,
SPHK1, SMTNL1, PRKXP1, SIGLEC6, USP32P3, RPSAP76, SREBF1, RNF103-CHMP3, IFRD2, HMGA1, PRDX2P1, HNRNPLP1, ACRV1, IZUMO4, MTFP1, TBC1D3K, SLCO4C1, FOXO3B, ASIC3, KLF15, TBC1D22B, RNF26, HMGB2, ALOX12, CCNE1,
TPMTP1, CLEC1B, ELL, SMPDL3B, IQGAP3, RXRA, DMTN, DOK3, ARPC4-TTLL3, NCAPG, WASH2P, CRACD, PAQR9, GLUD1P3, FANCD2P2, CARM1, RPSAP55, CDK2, PPIAP23, POLK, TGFBR3L, EPB41, FBXO34, HNRNPA1P44, SQLE,
PTPRH, ANKRD33B, IL6STP1, SYCP2L, MBD6, PDIK1L, QSOX2, MACROD1, GATA1, GPR146, NAP1L1P3, KRT1, ANKRD27, TMA16P1, CISH, NEURL4, RPS3AP44, XRCC6P2, PRPS1P2, RPS7P1, DYNLT2, CEP85, GFUS, CRYBB1, PLAGL2,
TANGO2, MADCAM1, ARHGAP11A, MOB3C, SOX15, ABHD17AP1, FTH1P16, ACER2, TUT1, RPS4XP14, GAPDHS, EIF4BP3, ITM2BP1, RPS4XP11, NOC2LP1, MIPEP, TSNAXIP1, GJA9, PISD, HNRNPCP6, SUMO1P3, FN3K, IFITM4P, PKN3, HMGB1P10,
LRRFIP1P1, CDC34, AFG3L2P1, EPDR1, BORCS6, PF4, CACNA1I, PPP1R9B, ACTBP6, ADORA2B, ZNF628, MTHFR, RBAK-RBAKDN, RPL23AP60, HSP90AB2P, NUDT4B, CSPG4P11, ZDHHC11, WDR4, EEF1B2P4, SDAD1P1, MAZ, MRGPRE, RNFT1P3, SLC6A10P,
GLULP3, HDC, FKBPL, GEMIN8P4, SEPTIN8, GALNT5, FRRS1, BCL2L2-PABPN1, AHSP, RPSAP17, KLHL17, NAPRT, MSH5-SAPCD1, ADAMTS3, EIF4BP7, HBE1, TCF15, LTF, KRT13, RPL23AP1, DTX2P1, CEP131, GMNN, CDT1, ST13P18,
ATF4P1, PRIM1, ERAS, CDC25C, CENPP, SLC6A8, RPL4P6, LY6G6F, GUCA1B, ZNF705EP, LRTM3, DUS3L, METTL27, HNRNPA1P21, AMBRA1, CATSPER3, TELO2, CMTM1, PTDSS2, TIGD4, SLC40A1, HNRNPCP2, TMEM164, SLC24A3, RPL29P12,
ABCB10, SLX1B, ST13P11, TPT1P9, ZNF787, HES5, MEIOB, ARVCF, SLC5A2, ST13P6, PKD1L3, RPL36A-HNRNPH2, LTBP1, VN1R42P, EXO1, SLC45A4, CTAG2, CD46P1, MVK, ATF4P2, RPS10P2, GINS2, CHAC2, SIAH2, H4C1,
NAP1L1P1, TMEM86B, PRELID2P1, HES6, RPL5P24, RPL13AP7, VPS37C, HIC2, S1PR4, DNAJC6, ARV1, TGM1, CRISP3, UBAC1, PLVAP, MRPL30P1, RPS10P3, LIN9, RRM2P3, RPSAP13, PTX4, VWCE, PES1, PRG2, SEC14L4,
P2RX1, TRIM67, ATP23, CICP18, PRSS57, KMT5AP1, RPS8P10, CAPN15, CD80, TTLL12, C1QTNF3-AMACR, TMUB1, EEF1A1P33, YBX3P1, A4GALT, ABCB4, RHEBL1, DPY19L2P1, PEAR1, TICRR, ENG, LIG1, FAM53B, FZR1, EIF4BP2,
DRICH1, RAB40C, SDHAF1, GYG1P3, IQSEC1, COL18A1, RNF32, YJU2, CENPW, MGAT3, PIGQ, PHRF1, TSPO2, PHF19, SUPT16HP1, RFC3, ITGA4, ATP2A1, TRIM58, AQP1, EME1, TIGD5, HNRNPA1P30, SACK1D, RHEBP2,
ALG1L9P, PTPN23, FOXD4L1, MIIP, HNRNPA1P8, ST8SIA6, FAXDC2, GFOD3P, SHCBP1, STK40, HBG2, NFE2, NCEH1, CEP72, SLC16A9, TIMELESS, ABCB10P3, PI4K2A, STRADB, RPL3P9, WDR25, DNASE1L2, UROS, ISCA1P1, RMDN2,
SMG1P2, NPAS1, SHLD2P1, GBGT1, UBQLN4P1, PRSS21, VWA5A, IPO8P1, KCNN4, GLULP4, NEURL2, KRT18P5, RPS2P7, HNRNPA1P20, CHST2, PPIAP22, BOLA1, TPT1P5, DNAJA1P2, CLK3P2, GOLGA8CP, MMP21, INHA, TROAP, RPSAP22,
ZKSCAN8P1, SERBP1P1, TRIM17, SEC14L1P1, NCR3LG1, TAF4B, MSTO2P, ZNRF2P1, IFIT1P1, BUB1, DDX50P2, ABCG2, KRT36, RANBP10, RFXAP, CASTOR1, CBX1P4, LIN28B, INTS6P1, CLPB, AQP10, HBA2, CA1, AEN, ZNF878,
ZBED10P, AMER1, ABCA7, ZNF849P, ANP32BP1, KCNK5, RCCD1, RMDN3, TLE1P1, CABLES2, GLUD2, NUDT17, QRFP, ZNF696, GOLGA2P10, HPS6, MST1P2, MPO, ATG4A, RPSAP51, SLFN13, PSRC1, HNRNPA1P13, KAZALD1, ANKRD18B,
CFAP58, SMC1B, HNRNPA1P71, ALAS2, TM7SF2, BICD1P1, AQP3, H1-10, TRMT61A, CDC27P2, OGFOD2, YBX1P10, CPSF4L, COX7A2P1, PYY2, PHF13, CYP2D7, RPL23AP47, TAS1R1, ZFYVE1, HEBP1, U2AF2, RTEL1-TNFRSF6B, TPT1P6, SNX18P8,
CCDC17, TMA16P2, BIRC5, G6PD, APOBEC3B, RPL8P2, PHB1P5, ACKR1, JADE3, RFESD, PWP2, EIF3LP1, KIF20B, PRR14, TCEA1P2, RHOQP1, EEF1A1P1, DNAAF3, NIFKP6, GCHFR, CCDC68, PIK3R2, NEIL3, HBB, CTDP1,
CHPF2, DDN, MBOAT1, CSF2RB, KIR2DP1, ISY1-RAB43, CNGA4, RNASE10, GAR1, RPSAP39, SLC7A5, MBLAC2, SLC43A1, DNM1P47, PRKAR2B, GPX1P1, POLR2MP1, ESPL1, ITPRIP, HNRNPLP2, PABPC1P1, FAM86JP, SYNGR1, SHISA7, EIF4HP2,
HSPA8P8, DHFRP1, CENPE, ASIC4, ASNSP1, KIF20A, RPS15AP38, CTU2, NCAPD2P1, RSAD2, GRK1, EPX, KIF23, MS4A3, CNOT3, PRDX2, RBM38, S100P, RGS18, PKD1P1, SPATA25, FEN1P1, ST13P5, SRP68P3, DEFA8P,
PER1, RELT, RNF224, MUC1, BLM, LAP3P2, SYCE2, ATF4P4, LRRC37A15P, DERL3, UPF3AP2, TCF19, AKR7A2P1, TAF5, TRPV5, CPNE9, WDR53, BTNL10P, FAM106C, SLC39A3, MTND4P15, TSPAN32, ANLN, KLF13, CNTROB,
SLC36A1, CRB2, PKHD1L1, PRDM11, TAS1R3, EIF4A2P3, INTS6L, GP1BA, H3C12, UBE2FP1, ZBTB12BP, CDSN, H1-0, SETD9, GATA5, CNN2P4, GMPR, CENPI, ZNF79, EIF4A1P10, BORA, PRKCQ, GCSAML, TSSK6, TESK2,
TREX2, FANCE, HOXB3, ANKRD18EP, H2BC11, RPL14P1, OVOL3, FAM124B, SESN2, WASH4P, DYSF, HPDL, FBXL19, SLC66A2, ZNF768, SMOX, GLRX5, SH3BP5L, ZBTB39, SLC2A4RG, ZNF670, BTK, KLF16, ALG1L6P, RAD54B,
FZD5, CSPG4P10, DUX4L27, CRAMP1, DPF3, PSKH1, RPS6KA4, MORF4, HOXB4, MSL3B, ITGA2B, MBLAC1, SACK1A, MACIR, CENPCP1, SLC25A15, OSM, NPM1P9, ZNF598, STAC3, SLC18B1, ZNF833P, FAM50B, CCDC183, XK,
AVEN, DRP2, CCDC78, YBX1P6, DCAF12, ANP32D, MBOAT2, ANKRD53, PIWIL3, ST13P3, XRCC3, COMTD1, E2F7, TDH, NATD1, SLC25A37, BEND3P1, WDHD1, OR56B4, TLX3, SMCO3, STX11, CCDC134, YOD1, ATOSB,
DEPDC1, HGH1, KIF14, ABCC4, CIMAP1D, RMI2, HNRNPKP3, CFAP119, NRTN, ADGRF3, CAB39P1, SLC66A1, RBMS1P1, RCOR1, IKBKG, AKAP8L, USP20, DHFR, SP2, MICOS10P3, ZMYND19, ZNF446, BYSL, ARHGAP19, GFI1B,
CFAP161, ROGDI, INO80B, PTENP1, KCND1, ROM1, ZNF865, ZC3H3, KCNG2, MOSPD3, RPS17P5, SRRM5, CDC45, AKR1E2, NEK2P4, STK11, RPS4XP13, FAM86C2P, NEFH, TEPSIN, CEBPE, ITGB1BP2, RUMY4, ANKRD33, NXF3,
CDK8, ZBTB45, FERMT3, GAB1, TRIP13, EIF4EBP1P1, ZNF730, TFRC, SLC6A18, NONOP2, AKAP3, GIPC2, LMNB2, BBC3, DUTP2, HMBS, FHL3, TLCD1, TMPRSS9, AP2A1, ENO1P4, SAXO4, SPTBN2, SPATA24, SLC25A52,
TFDP3, RPS2P48, CD70, IFIT6P, SNX18P3, TMEM265, SLC4A1, PCSK4, UBASH3A, ZNF491, HNRNPA1P52, RAB35, AURKA, NUDT8, ATG9A, HMGN2P31, PSMC3IP, PIGCP1, HNRNPA1P61, ELMO3, RPS15AP1, PTTG1, PCNPP1, CDKN2C, RPL23AP48,
UNC5CL, RCC2P1, HIRA, ARMC10P1, TRIM10, RECQL4, ICAM4, ARL9, TSLP, UBE2M, HNRNPA1P69, YBX1P1, ANKLE1, GNRH1, ALAD, GTSE1, ZNF408, LDHD, PARP4P1, LTB4R2, ERF, CREG1, RPSAP1, AMHR2, PHETA2,
SPDYE18, KLHDC8B, DHX9P1, HNRNPA1P28, MTMR8, MGAT4B, ZNF524, GJD3, H3C15, ZFP41, CCNB2, SRP9P1, LAGE3P1, TNFSF9, PTCHD3P1, EPOR, CHRNA10, ZNF749, PTBP1P, IL33R, HPD, REEP4, FEN1, MATN1, RAB27B,
CENPF, SLC35D3, HSPA8P5, HMGA1P1, CENPO, WT1, APEX2, FANCB, GOT2P2, PRELID1P1, KHSRP, GYPB, LIPT2, ALG1L13P, CENPS-CORT, ACTRT3, HNRNPA1P12, TRAK2, GGACT, CICP8, KTI12, CCDC34, ADCY7, LINC00266-2P, CFAP184,
UCP2, H3C7, CYCSP10, CDH1, RLN3, PBX2, CCDC61, SNRPFP1, UBQLNL, RPL9P29, RRM2, PIM1, AURKAP1, RPS7P4, FAM24B, YPEL4, AK3P3, RPL13AP3, CYP4F12, MFHAS1, SIRT6, TPSD1, HNRNPA1P46, TEX19, FTH1P12,
MYL4, KDM4D, KCTD9P1, RPSAP61, TNNI3, CDK3, IFIT1B, COLQ, LDC1P, SAMD1, ACSS1, DUSP8P5, FAM27E3, CA3, SETP3, HNRNPA1P35, USP51, NUF2, WDR45BP1, HAUS4, ELL3, ARHGAP33, PLEKHH3, CEL, FHDC1,
TMPOP2, RFNG, MARCHF3, TMED10P2, ART4, CDC20P1, RHBDL1, GTPBP6, TXNDC16, CYCSP39, ANK1, ZNF887P, NECTIN1, BTF3P10, SLC45A3, NHLRC4, TUBBP6, TCN1, SAPCD1, ARHGEF19, HAUS6P3, HPS1, LILRP1, NUTM2E, KRT77,
PPBP, TCEA1P4, TUBG1, EHBP1L1, SMIM1, CCDC121, AGAP10P, GDPD5, MCM4, TREML2, BEND3P3, IGFALS, PSMC1P2, OSBP2, SELPLG, AXIN1, CBX8, SPAG4, PLPP7, POU4F1, ZBTB26, ZDHHC19, FAM222A, VANGL1, TMOD1,
LONP1, HECTD3, PCYT2, RPSAP45, ATF5, ABHD16B, HSPA8P1, MYH15, UNGP3, ANKRD52, OXSM, PPAN-P2RY11, OR2W3, GALNTL6, FTH1P2, SUGT1P1, ACADS, RAG2, BIVM-ERCC5, CCDC71L, GRB10, RPL7AP11, SLC25A21, HDGF, UBXN10,
ZNF296, ZBTB49, GYPC, HNRNPA1P16, RPL36AP26, SLC29A1, H3C14, RPS15AP12, DYRK3, NPHP4, SLC25A38, PCP2, TUBB1, TPRA1, ZNF316, DDX12P, SLC25A10, TUBB6, KLRA1P, CDKN2A, PFKFB4, FBXL14, ZNF672, CILP2, MCM10,
GNA15, PSMD4P1, NAT1, RPL19P20, PARP4P2, ELANE, TECTA, FAM110A, PPP6R1, TOP1MT, TULP2, COL6A5, DEXI, YJEFN3, CCDC169-SOHLH2, NACA3P, NOTUM, LMO2, CYP4F25P, INTS5, BCL2L1, CTAGE7P, OMP, TBPL2, SAMSN1,
ZNF653, WFIKKN1, SPSB2, FUZ, MYO5BP2, REXO1, RUMY3, FBXL6, PSTPIP2, TMC6, CHST10, GOLGA8VP, CKAP2L, HNRNPA1P67, TSSK3, DHCR7, ASB12, MKI67, OR6K3, VSIG10L, B3GAT3P1, KIF26A, NPM1P26, SNTB1, LDHAP3,
ZNF816-ZNF321P, PNMT, UBALD2, HTATSF1P2, SNX8, MASTL, GPS2P1, CREB3L3, FTH1P8, VN1R81P, LSM12P1, UBE2F-SCLY, NUS1P1, FBXL9P, CDC42EP4, CFAP210, CDC7, PIEZO1, PP2D1, MKS1, RPL6P30, DHX40P1, GPRC5D, TRIM15, ACTR5,
BTRC, OR7E128P, FAT2, TGM2, RPSAP53, ACTN4P1, TPSAB1, FTLP12, PCK2, RPL7P42, SWT1, EIF3FP3, TP73, FAM220CP, KREMEN2, ENKD1, ANP32AP1, CLCN7, RNPEPL1, KIF4A, DCLRE1A, CIP2A, GOT2P3, H3C3, TACC3,
KLHDC8A, VDAC2P3, MVD, DCAF15, ZBTB8OSP2, WSCD2, ATG4D, C1DP1, EEF1A1P28, EPB42, KIF4B, CYBB, GPR75-ASB3, RPS4XP16, CHMP4BP1, CDC25A, OR13A1, DRC7, MAN2A2, LCA5, SRP68P2, MXD3, CORO7-PAM16, RPSAP46, TEDC1,
BBS12, FBXW9, CYP2F2P, PGDP1, OR6K4P, CBY3, CBFA2T3, CITED1, LRP5, PABPC3, POC1A, LRR1, LNP1, DVL2, LONRF3, PKDCC, TMEM201, ERMAP, ACTG1P3, RPS6KA1, ZNF174, RGL4, NMNAT3, ZNF784, ZAR1,
ABHD14A-ACY1, THEMIS2, PARS2, ALOX12B, ECI1, RNF123, HPGDS, PARPBP, CYSRT1, CENPN, ERI2, NRARP, RPL29P30, BLOC1S5-TXNDC5, PRR5-ARHGAP8, PGLYRP1, TAF4, NEDD8-MDP1, PTGES3L-AARSD1, CPLANE2, RPS15AP36, STPG3, TREML3P, PPIAP14, MS4A4E,
RACGAP1, PRELID2, RUMY2, CFL1P5, PGA4, WDR24, ZNF416, RAB6B, RPL7AP7, WDR81, EIF2S2P3, USP32, BCL2L12P1, TUBB2BP1, HNRNPA1P43, DDX11L2, OR2L1P, FANK1, NOC4L, SUCNR1, GADD45A, GPKOW, ZSCAN16, SLC26A6, PGLYRP4,
BAHD1, MAP6D1, ADCK5, SHARPIN, RAD54L, HS6ST1P1, CHAC1, FAH, DEPDC1B, P2RY1, NPL, STXBP2, MEPCE, DENND10P1, FBXO30, DHRS4L1, ESPN, MARS2, MRPS36P1, ACSM1, ADAT3, DPAGT1, ZNF648, BSPRY, HNRNPA1P55,
PPT2-EGFL8, FAM117A, NT5C1B, NKX6-3, PC, CFAP53, RTL9, NPIPB9, PROZ, RPSAP11, DTL, HSPD1P1, RPS16P9, PARP1P1, RRS1, RPSAP66, CCNE2, TBC1D3L, PTGER3, SRXN1, HNRNPA1P62, EEF1A1P36, SPATA9, PKLR, TK1,
PPP2R5B, NTN3, TSSK5P, ARRDC2, MND1, CNOT12, CA2, SPESP1, PRG3, PRRT1, ZNF837, SLC43A3, SCAF1, HMGB2P1, FOSL1, RIMS3, TLCD4-RWDD3, TRMT10A, TEX14BP, SCML2P2, CELA2B, HOXA1, SERPINH1P1, IQSEC3, SPIN2B,
ZNF646, H2AC13, EIF4A1P2, AZU1, RHD, FTH1P5, NPM1P23, TMEM63C, ANKRD9, EEF1A1P2, UBE2Q2P16, PAGE2B, ELOVL6, NTAN1P2, OR14L1, ATP7A, TRBV20OR9-2, SPATA2L, PPP3R1, SIX5, TOP2A, GNRHR2P1, RGS6, GPR160, ENPP7P10,
RPSAP9, CBS, CDCA5, SNX18P7, CTAGE3P, RNF39, RANP4, ESRRA, MNS1, MCM5, CTAGE11P, ARHGAP42P2, DUSP21, PFDN6, ZBTB9, LRFN4, STK32B, AREG, CPOX, SAPCD2, RFPL2, TCAP, RHCE, ATXN7L2, CDC6,
RPL31P12, DRD2, TSTD3P, RNASE2, MOGS, HNRNPKP2, C1orf116, TSPAN17, HMGN2P17, FAM209B, FTH1P11, LSMEM2, ERCC6L, ZSCAN20, ANKRD20A4P, ASF1B, RNF144A, SPDYC, MAFG, ANKRD24, SERBP1P5, AP5B1, ST6GALNAC1, SARS2, POLD1,
STIL, FAM78A, LRRC14, BOP1, ZNF367, RPL32P29, MCM2, EIF4A1P4, DPY19L2P4, EIF5AP2, ACTBP9, NME1-NME2, USP21, CRYZP1, PAGE2, SCNN1D, EEF1A1P17, YBX2, TOR2A, DHDH, PRC1, BCL2L12, PRX, SLFN14, RPS12P26,
NEK2, IKBKGP1, RASL11A, MYO18B, OR2W6P, LINC00265-2P, ADAM7, HNRNPA1P36, MORC1, FTH1P20, SLC38A5, FAM178B, ZNF805, RNF187, PKDREJ, HK2P1, IPO7P2, CCDC116, MAS1LP1, TMEM81, BMP2K, ZNF777, SLC10A4, KPTN, KEL,
THEM6, FOXM1, SMAD6, CCDC9, CYCSP45, RILP, PRDX2P4, PAICSP1, B4GALT2, CNTF, REM2, WASHC2FP, RPSAP49, PBK, FBXO5, KRT2, TET3, HBZ, KCNH2, FASN, IL1RN, SLC2A1, ENPP3, IGF2BP1, JSRP1,
ATP5F1AP3, SSX2IP, TNRC18P3, LEPR, LRP11, CHTF18, DYRK1B, HNRNPCP1, THRA, ZNF132, AKT1S1, GPX1P2, RAG1, SNRPGP2, RPL23AP10, ZNF473, ITPKC, TPSB2, GAPDHP63, NT5DC4, SUCLA2P1, CFAP43, VN1R110P, PIGZ, GCLC,
PCYT1B, SMG8, SLC35E1P1, NCAPG2, PRDX3P1, CBARP, SUV39H1, CRISP2, GMEB2, CENPQ, LDHAP7, JAZF1, TMCC2, ARHGAP6, FTLP14, ETV2, TERT, CLCN4, USP19, ABCB6, TUSC1, TSKS, DDX28, H2BC12L, SLX9,
PRR22, RPUSD1, PPIAP3, ENTPD7, FTH1P3, TPT1P4, TSC22D4, GKN2, KIT, H2BC19P, MLC1, CDK15, RETN, MKNK2, LGALS12, FTH1P23, FES, ACHE, ZNF319, ELOCP19, ZNF547, UBE2S, NUDT18, LENG1, SERPINF2,
CFAP77, NLRX1, SLC25A6P2, TSSK4, HMGN1P35, TPX2, DDI2, ATRIP, KIF2C, RPS2P35, PYCR1, RAB39B, EEF1B2P6, PLEKHF2, CDC20, CR1L, EIF3LP3, PFKFB1, OR51AB1P, CTSE, RPL36AP15, CUZD1, RELN, COCH, TDRKH,
ZNF282, RPS6P16, RDM1, ZNF890P, DSCC1, NCAPD3, ZNF222, MID1IP1, H2BC17, NCAPH, CAT, APOBEC2, TDRD9, NFKBIL1, METTL13, SH3TC2, PTH2R, PHB1P9, FURIN, CLUH, ST3GAL3, HOXA4, CLDND2, ODAD4, RIBC1,
MIMS3P, HBG1, XPO7, ARL4A, SLC26A1, ENDOG, CENPA, RPSAP63, SHB, RPS24P8, NBAS, CNRIP1, IRF2BP1, RPL14P3, FANCA, MTX1LP, MFSD2B, MST1, PRR25, SCDP1, HK1, GOLGA8UP, GRK6P1, RPL17P20, INCENP,
ANP32BP3, PCSK9, INSIG1, MLNR, CCRL2, CEMP1, MRAP2, DNAJA4, POC1B-GALNT4, CCND3P1, MROH6, HBM, CATSPERH, KLF1, IGF2BP2, SMARCD2, CPSF1P1, GP9, OPLAH, KCNK7, ISOC2, PRPF19, ELOVL1, KIF15, BORCS8-MEF2B,
IMPDH1P6, ATG2A, CTXN1, KIF24, HS1BP3, CMKLR1, KIF18A, EEF1A1P34, PRTN3, EPS8L3, NECAB3, FOXO4, ATXN2L, MEF2B, SEPTIN14P12, RHOV, ALX3, SIRT4, SGO1, KMT5C, POLRMTP1, UBL4A, EEF1GP1, PABIR1, RPS2P32,
IL15RA, KLF3, TRAIP, DUXB, MAS1L, CCNB1, DRD4, NINJ2, RGS10, ST3GAL1P1, NOP56P1, B3GNT8, TMEM72, E2F4, ATP5MF-PTCD1, SLC22A23, BTBD10P1, ZNF581, CDAN1, BCORL1, CDCA4, ZW10, WRAP53, MYC, PMCH,
IFT70B, RAD51, PHF7, ZNRF2P2, TMEM79, MACO1, LGR4, UBALD1, MKI67P1, HASPIN, FKBP8, UCP3, CSPG4P5, MICAL2, ANTKMT, CCDC87, HCN3, NRL, SLC30A10, E2F8, GTF2H4, SH3GLB2, PPP1R14BP3, SAC3D1, EEF1DP1,
MCTS2, URGCP-MRPS24, CBLL1, ZFPM1, PPIAP9, CENPH, BBOF1, OR2T32P, PCYOX1L, RPL9P31, FANCI, LRRC45, DHRS13, ZNF256, HNRNPA1P60, SLC6A9, TFR2, SEMA6C, ZNF775, FTH1P7, AFG2B, KLHL11, C3orf86P, SNAPC2, CHRNE,
PROKR1, ABCC11, ZSWIM3, ERFE, SNX18P5, TRIM29, SEPTIN7P3, AK7, TCF3, TAB1, HNRNPABP1, TAF5L, DRC10, NYAP1, EIF4BP9, FAM185BP, UBE2SP1, ZFP69B, RPS26P4, EIF2AK1, SCML2, MYBL2, UFSP1, APOC1, STRADBP1,
HMGB3P22, TEX22, SEPTIN14P19, POMGNT2, TMED7-TICAM2, ITGB3, RAD51AP1, CDCA8, SNCA, RPIA, UBE2SP2, NEMP1, URB2, FBRS, C1QTNF9B, RAC1P2, KHSRPP1, HBZP1, CENPM, LYSMD4, SLC1A5, CCDC15, PGP, RPL23AP69, TMPRSS5,
SPMAP2L, SMIM5, RPS7P14, HSPE1-MOB4, TAF6L, PDZK1IP1, RPS4XP2, TPRN, CHST11, GPATCH3, GCAT, SLC7A1, HSPA1L, POLE2, FCRLB, BTF3L4P2
